TTC29 (Homo sapiens): relations recorded in MSigDB transcription factor motif sets

TTC29 has its expression controlled by ATP12A; LEF1; MECOM.